ribose-5-phosphate isomerase activity
Xenopus laevis, Gene Ontology annotations

Catalysis of the reaction: aldehydo-D-ribose 5-phosphate = D-ribulose 5-phosphate.

Identifier: GO:0004751
Synonyms: 5-phosphoribose isomerase activity; D-ribose 5-phosphate isomerase activity; D-ribose-5-phosphate aldose-ketose-isomerase activity; D-ribose-5-phosphate ketol-isomerase activity; pentose phosphate isomerase (PPI); phosphopentoseisomerase activity
Parent terms: is a intramolecular oxidoreductase activity, interconverting aldoses and ketoses
Aspect: molecular function
Evidence codes: IEA electronic annotation

Genes annotated directly (1):
- rpia.L (ribose 5-phosphate isomerase A L homeolog): enables, IEA
